# miR-139-5p

Organism: Homo sapiens
Source: TargetScan Human 7.2
Method: predicted from conserved seed matches in 3' UTRs; 8mer sites are usually the strongest, then 7mer-m8 and 7mer-A1

Predicted targets whose best site is 7mer-a1 (104):
MPND, GLCCI1, KLC2, PCSK5, UBE2N, GNB1, RORB, OTUD7B, SOCS7, SRSF1, PTPRD, ZFX, CADM1, TSC22D2, KTN1, GALNT7, ADCYAP1R1, PAX2, ATAD1, EIF1, CHD9, ATP11A, EYA4, ZNF367, MBNL1,
PTAR1, KCTD12, YWHAQ, PCDH9, QKI, TRIM71, ARF6, BBC3, PRKCA, CDK6, CKB, BAZ2A, CTNNB1, SIK2, HCN4, NEGR1, RBMS3, FOXO1, SESN3, DCAF12, WDR26, LRRN3, SLC23A2, MSH6, LSAMP,
KIF26B, ATXN1L, DUSP19, NOL7, STXBP5L, BICD2, STX7, ANKRD13C, ZNF385D, KIF5C, KMT2D, VPS54, KIAA1549, LLGL1, KAT6B, STK24, RAP1B, TMEM200C, MDGA2, MIER3, PURB, CYRIB, DVL1, GLG1, CECR2,
TM9SF4, UBE2E3, CTTNBP2NL, KCTD15, MYOCD, LHX1, AGO3, PCF11, EYA3, NYAP2, HS2ST1, CUL3, EIF4B, ANOS1, CNIH1, CDS2, TSPAN14, GNAL, ARID4A, ASF1A, GABRA3, MAPK8, MGA, U2SURP, CANX,
PTPRF, NEXMIF, FAM168A, CSRNP3

Predicted targets whose best site is 7mer-m8 (181):
AFF3, AGPS, AJAP1, AP3M1, ARL15, ARRDC3, ATG4D, ATP2B2, ATP5MC3, ATXN1, AZIN1, BBX, BLOC1S5, CACNA2D2, CAND1, CCND2, CDH8, CHD7, CILK1, CNOT1, CSNK1G1, CTDSPL2, DCBLD2, DDIT4, DDX3X,
DHX15, DNAAF9, DNAJC5, DNM3, DPP6, DPY19L1, DPYSL5, DTX3, DYNLL2, ECE1, ELAVL2, ELOC, ELP4, EMP2, EMX1, ENAH, ESRRG, ETS1, FAT3, FBN2, FBXL16, FBXL7, FOS, FOXP1, FOXP2,
FUBP3, FZD3, GABBR2, GABRA1, GABRB1, GALNT13, GALNT3, GLI2, GRIN2A, GRM1, GTF2A1, HCN1, HDGF, HEG1, HIPK1, HIPK2, HMGCR, HNRNPF, HOMER1, HOXD12, IGFBP5, INO80D, IQCJ-SCHIP1, ITGB8, JDP2,
KBTBD8, KCNB1, KCND3, KDM3B, KDM6B, KIF3A, KLF7, KLHL28, KMT5A, LARP4B, LCOR, LONRF3, LRP12, MAP2, MARCHF7, MBD1, MCFD2, MEIOC, MEIS2, MEX3B, MFSD6, MIDN, MTMR2, MYBL1, MYLK,
NCOA2, NFAT5, NFIA, NFIB, NUFIP2, NXPH1, PAK5, PFDN6, PGGT1B, PHF6, PITPNA, PLXNC1, PPARGC1A, PRDM15, PRKD3, PROSER1, PSPH, PTPRJ, RAB18, RBFOX2, REV1, RFX7, RNF11, RSBN1L, RTF1,
RUNX1, SCHIP1, SCN1A, SCN3A, SCN4B, SEPTIN11, SHC3, SHROOM4, SLC24A4, SLC25A16, SLC25A3, SLITRK4, SMARCA4, SOCS2, SOX1, SOX5, SPCS3, SPOCK1, SPRED1, SRSF10, SSPN, ST8SIA3, STRBP, STT3B, SV2A,
TAF13, TCF12, TCF3, TCF4, TENT2, TET2, THBS1, TMCC1, TMED7, TMEM107, TMEM135, TNPO1, TNR, TOP1, TPM3, TSPAN3, TSPAN5, USP13, USP24, XPO4, YWHAG, ZBTB10, ZC3H12A, ZC3H6, ZEB2,
ZFAND3, ZIC1, ZNF470, ZNF532, ZNF770, ZNF804B

Predicted targets whose best site is 8mer (146):
AAK1, ADGRG1, AEBP2, AKIRIN2, ANK1, ANK2, ANKRD50, AP1S2, APLP2, ARHGEF38, ARX, ASH1L, ASXL3, ATL2, ATP7A, ATRX, B3GAT2, BAZ2B, BMPR1A, CACNA2D1, CAMK2D, CBFA2T2, CCT5, CDH20, CLYBL,
CSRNP2, DAB1, DCC, DENR, DIP2C, DMD, DPY30, EBF1, EDC3, EIF4G2, ELOVL5, ERN1, FAM110B, FAM76B, FBXO28, FMR1, FRMD4A, FYB1, GDE1, GDF10, GDI2, GJA9, GOT2, GPR37, H2AZ2,
HDX, HIVEP3, HNRNPU, HOXA10-HOXA9, HOXA9, HOXB2, HTR7, IDE, IGF1R, IRAG1, JAKMIP2, JUN, KAT6A, KBTBD2, KCTD16, KDM7A, KIF13A, KLHL23, KPNA4, LANCL3, LMO4, LRCH2, LRFN5, MEX3A, MGAT4A,
MLLT10, MNT, MORN4, MRPS25, MYCBP, NDRG2, NDRG4, NECTIN3, NME7, NOTCH1, NPTX1, NR5A2, NRK, PBXIP1, PCDH10, PCDH7, PDE3A, PDE4A, PDE4D, PGM2L1, PIEZO1, PMP22, PPARGC1B, PPP2CA, PRDM10,
PRDM16, PRKAR2A, PRP4K, PSME4, PTPN4, PTPRS, PTPRU, PURA, RASGEF1B, RASGRF1, RLIM, ROCK1, ROCK2, SCAPER, SEPTIN6, SIAE, SRSF4, SSX2IP, SYT14, TAOK1, TBX1, TET3, TFEC, TGIF1, TIA1,
TMED10, TMEM132D, TMF1, TMPO, TNIK, TOX, TPD52, TRAF3, TXLNG, UBE2F, UBR3, UHMK1, USP49, USP6NL, WASHC4, WDR47, YAF2, ZBTB20, ZBTB34, ZEB1, ZNF638
